# high grade glioma

Organism: Xenopus tropicalis
Source: Alliance of Genome Resources disease annotations
Evidence codes: IEA electronic annotation

A cell type cancer that has material basis in glial cells and is located in brain or located in spine.

Associated genes (124):
- tp53 (tumor protein p53): implicated via orthology, IEA based on TP53 (Hsa)
- egf (epidermal growth factor): implicated via orthology, IEA based on EGF (Hsa)
- ercc5 (excision repair cross-complementation group 5): implicated via orthology, IEA based on ERCC5 (Hsa)
- lta (lymphotoxin alpha): implicated via orthology, IEA based on LTA (Hsa)
- atg7 (autophagy related 7): implicated via orthology, IEA based on Atg7 (Rno)
- lgals3 (lectin, galactoside-binding, soluble, 3): marker via orthology, IEA based on Lgals3 (Rno)
- fgfr4 (fibroblast growth factor receptor 4): implicated via orthology, IEA based on htl (Dme)
- mki67 (marker of proliferation Ki-67): implicated via orthology, IEA based on Mki67 (Rno)
- mtor (mechanistic target of rapamycin kinase): marker via orthology, IEA based on MTOR (Hsa)
- brca2 (BRCA2, DNA repair associated): implicated via orthology, IEA based on BRCA2 (Hsa)
- sox6 (SRY-box 6): implicated via orthology, IEA based on SOX6 (Hsa)
- araf (A-Raf proto-oncogene, serine/threonine kinase): implicated via orthology, IEA based on Raf (Dme) | marker via orthology, IEA based on ARAF (Hsa)
- cd80 (CD80 molecule): implicated via orthology, IEA based on Cd80 (Rno)
- ercc2 (excision repair cross-complementation group 2): implicated via orthology, IEA based on ERCC2 (Hsa)
- ndrg4 (NDRG family member 4): marker via orthology, IEA based on NDRG4 (Hsa)
- wdr62 (WD repeat domain 62): implicated via orthology, IEA based on Wdr62 (Dme)
- fgfr2 (fibroblast growth factor receptor 2): implicated via orthology, IEA based on htl (Dme)
- pdap1 (PDGFA associated protein 1): marker via orthology, IEA based on PDAP1 (Hsa)
- kdr (kinase insert domain receptor): marker via orthology, IEA based on KDR (Hsa)
- dcn (decorin): implicated via orthology, IEA based on DCN (Hsa)
- cxcr3.2 (C-X-C motif chemokine receptor 3 gene 2): implicated via orthology, IEA based on Cxcr3 (Rno)
- met (MET proto-oncogene, receptor tyrosine kinase): marker via orthology, IEA based on Met (Rno)
- sphk1 (sphingosine kinase 1): marker via orthology, IEA based on Sphk1 (Rno)
- e2f1 (E2F transcription factor 1): marker via orthology, IEA based on E2F1 (Hsa)
- hras (HRas proto-oncogene, GTPase): implicated via orthology, IEA based on Hras (Mmu), Ras85D (Dme)
- raf1 (Raf-1 proto-oncogene, serine/threonine kinase): implicated via orthology, IEA based on Raf (Dme)
- xrcc1 (X-ray repair complementing defective repair in Chinese hamster cells 1): implicated via orthology, IEA based on XRCC1 (Hsa)
- map2k1 (mitogen-activated protein kinase kinase 1): implicated via orthology, IEA based on MAP2K1 (Hsa)
- tnf (tumor necrosis factor): implicated via orthology, IEA based on TNF (Hsa)
- bad (BCL2 associated agonist of cell death): marker via orthology, IEA based on Bad (Rno)
- ercc1 (excision repair cross-complementation group 1): implicated via orthology, IEA based on ERCC1 (Hsa)
- cdkn1a (cyclin-dependent kinase inhibitor 1A): implicated via orthology, IEA based on CDKN1A (Hsa)
- xrcc3 (X-ray repair complementing defective repair in Chinese hamster cells 3): implicated via orthology, IEA based on XRCC3 (Hsa)
- shc3 (SHC adaptor protein 3): implicated via orthology, IEA based on SHC3 (Hsa)
- f2 (coagulation factor II, thrombin): implicated via orthology, IEA based on F2 (Rno)
- slc7a5 (solute carrier family 7 member 5): implicated via orthology, IEA based on Slc7a5 (Rno)
- egfr (epidermal growth factor receptor): marker via orthology, IEA based on EGFR (Hsa) | implicated via orthology, IEA based on EGFR (Hsa), Egfr (Dme), Egfr (Rno)
- insr (insulin receptor): implicated via orthology, IEA based on InR (Dme)
- pdgfb (platelet derived growth factor subunit B): implicated via orthology, IEA based on PDGFB (Hsa) | marker via orthology, IEA based on PDGFB (Hsa)
- slc44a1 (solute carrier family 44 (choline transporter), member 1): implicated via orthology, IEA based on SLC44A1 (Hsa)
- camk2a (calcium/calmodulin dependent protein kinase (CaM kinase) II alpha): marker via orthology, IEA based on CAMK2A (Hsa)
- cav2 (caveolin 2): marker via orthology, IEA based on Cav2 (Rno)
- cdk4 (cyclin-dependent kinase 4): marker via orthology, IEA based on CDK4 (Hsa)
- camkk2 (calcium/calmodulin-dependent protein kinase kinase 2, beta): marker via orthology, IEA based on CAMKK2 (Hsa)
- e2f3 (E2F transcription factor 3): marker via orthology, IEA based on E2F3 (Hsa)
- idh1 (isocitrate dehydrogenase 1 (NADP+)): implicated via orthology, IEA based on IDH1 (Hsa); IEA based on IDP1 (Sce), IDP2 (Sce)
- st6gal1 (ST6 beta-galactosamide alpha-2,6-sialyltranferase 1): implicated via orthology, IEA based on St6gal1 (Rno)
- epor (erythropoietin receptor): implicated via orthology, IEA based on EPOR (Hsa), Epor (Rno)
- atrx (ATRX chromatin remodeler): implicated via orthology, IEA based on ATRX (Hsa)
- hmgb1 (high mobility group box 1): implicated via orthology, IEA based on Hmgb1 (Rno)
- igf1r (insulin like growth factor 1 receptor): implicated via orthology, IEA based on IGF1R (Hsa), InR (Dme)
- nos3 (nitric oxide synthase 3): marker via orthology, IEA based on NOS3 (Hsa)
- ddr1 (discoidin domain receptor tyrosine kinase 1): marker via orthology, IEA based on DDR1 (Hsa)
- ctsb (cathepsin B): implicated via orthology, IEA based on Ctsb (Rno)
- braf (B-Raf proto-oncogene, serine/threonine kinase): implicated via orthology, IEA based on Raf (Dme)
- brd7 (bromodomain containing 7): marker via orthology, IEA based on BRD7 (Hsa)
- nadsyn1 (NAD synthetase 1): implicated via orthology, IEA based on NADSYN1 (Hsa)
- pole (polymerase (DNA directed), epsilon, catalytic subunit): implicated via orthology, IEA based on POL2 (Sce)
- aspm (abnormal spindle microtubule assembly): marker via orthology, IEA based on ASPM (Hsa)
- akt2 (v-akt murine thymoma viral oncogene homolog 2): marker via orthology, IEA based on AKT2 (Hsa) | implicated via orthology, IEA based on Akt2 (Rno)
- hspa5 (heat shock protein family A (Hsp70) member 5): marker via orthology, IEA based on HSPA5 (Hsa)
- birc5 (baculoviral IAP repeat containing 5): marker via orthology, IEA based on Birc5 (Rno)
- gstm1 (glutathione S-transferase mu 1): implicated via orthology, IEA based on GSTM1 (Hsa); IEA based on GSTM3 (Hsa)
- igf1 (insulin like growth factor 1): marker via orthology, IEA based on IGF1 (Hsa)
- erbb2 (erb-b2 receptor tyrosine kinase 2): implicated via orthology, IEA based on ERBB2 (Hsa), Egfr (Dme)
- pik3cb (phosphatidylinositol-4,5-bisphosphate 3-kinase catalytic subunit beta): implicated via orthology, IEA based on Pi3K92E (Dme)
- serpine1 (serpin peptidase inhibitor, clade E (nexin, plasminogen activator inhibitor type 1), member 1): marker via orthology, IEA based on SERPINE1 (Hsa)
- chaf1b (chromatin assembly factor 1 subunit B): marker via orthology, IEA based on CHAF1B (Hsa)
- sh3gl1 (SH3-domain GRB2-like 1): marker via orthology, IEA based on SH3GL1 (Hsa) | implicated via orthology, IEA based on SH3GL1 (Hsa), Sh3gl1 (Rno)
- pcmt1 (protein-L-isoaspartate (D-aspartate) O-methyltransferase): marker via orthology, IEA based on Pcmt1 (Rno)
- mmp2 (matrix metallopeptidase 2): marker via orthology, IEA based on Mmp2 (Rno)
- ifng (interferon gamma): implicated via orthology, IEA based on Ifng (Rno)
- fgfr3 (fibroblast growth factor receptor 3 (achondroplasia, thanatophoric dwarfism)): implicated via orthology, IEA based on htl (Dme)
- cdkn2b (cyclin-dependent kinase inhibitor 2B): implicated via orthology, IEA based on CDKN2A (Hsa)
- erbb3 (erb-b2 receptor tyrosine kinase 3): implicated via orthology, IEA based on Egfr (Dme)
- pik3r3 (phosphoinositide-3-kinase regulatory subunit 3): marker via orthology, IEA based on PIK3R3 (Hsa)
- cav1 (caveolin 1): marker via orthology, IEA based on Cav1 (Rno)
- nf1 (neurofibromin 1): implicated via orthology, IEA based on NF1 (Hsa)
- bcan (brevican): marker via orthology, IEA based on BCAN (Hsa), Bcan (Rno); IEA based on BCAN (Hsa) | implicated via orthology, IEA based on Bcan (Rno)
- nras (neuroblastoma RAS viral (v-ras) oncogene homolog): implicated via orthology, IEA based on Ras85D (Dme)
- efemp1 (EGF containing fibulin extracellular matrix protein 1): marker via orthology, IEA based on EFEMP1 (Hsa)
- krasl (KRAS proto-oncogene, GTPase like): implicated via orthology, IEA based on Ras85D (Dme)
- hdac3 (histone deacetylase 3): marker via orthology, IEA based on HDAC3 (Hsa)
- igf2 (insulin like growth factor 2): marker via orthology, IEA based on IGF2 (Hsa)
- sirt2 (sirtuin 2): implicated via orthology, IEA based on Sirt2 (Rno)
- barhl1 (BarH like homeobox 1): marker via orthology, IEA based on BARHL1 (Hsa)
- kras (KRAS proto-oncogene, GTPase): implicated via orthology, IEA based on Ras85D (Dme) | marker via orthology, IEA based on KRAS (Hsa)
- areg (Amphiregulin): implicated via orthology, IEA based on Areg (Rno)
- chaf1a (chromatin assembly factor 1 subunit A): implicated via orthology, IEA based on CHAF1A (Hsa)
- rnf43 (ring finger protein 43): marker via orthology, IEA based on RNF43 (Hsa)
- gja1 (gap junction protein alpha 1): implicated via orthology, IEA based on Gja1 (Rno)
- mapkbp1 (mitogen-activated protein kinase binding protein 1): implicated via orthology, IEA based on Wdr62 (Dme)
- setdb1 (SET domain bifurcated 1): marker via orthology, IEA based on SETDB1 (Hsa)
- kdm5b (lysine demethylase 5B): marker via orthology, IEA based on KDM5B (Hsa) | implicated via orthology, IEA based on KDM5B (Hsa)
- tes (testin LIM domain protein): implicated via orthology, IEA based on TES (Hsa)
- epo (erythropoietin): implicated via orthology, IEA based on EPO (Hsa)
- pdgfa (platelet derived growth factor subunit A): implicated via orthology, IEA based on PDGFA (Hsa)
- bdkrb2 (bradykinin receptor B2): marker via orthology, IEA based on Bdkrb2 (Rno)
- lig4 (ligase IV, DNA, ATP-dependent): implicated via orthology, IEA based on LIG4 (Hsa)
- tet2 (tet methylcytosine dioxygenase 2): implicated via orthology, IEA based on Tet2 (Mmu)
- hells (helicase, lymphoid specific): marker via orthology, IEA based on HELLS (Hsa)
- yeats4 (YEATS domain containing 4): marker via orthology, IEA based on Yeats4 (Rno)
- LOC101730710 (glutathione S-transferase P 1): implicated via orthology, IEA based on GSTP1 (Hsa)
- idh2 (isocitrate dehydrogenase 2 (NADP+), mitochondrial): implicated via orthology, IEA based on IDP2 (Sce)
- insrr (insulin receptor related receptor): implicated via orthology, IEA based on InR (Dme)
- erbb4 (erb-b2 receptor tyrosine kinase 4): implicated via orthology, IEA based on Egfr (Dme)
- prkca (protein kinase C, alpha): implicated via orthology, IEA based on PRKCA (Hsa)
- prkci (protein kinase C iota): implicated via orthology, IEA based on aPKC (Dme)
- entpd2 (ectonucleoside triphosphate diphosphohydrolase 2): implicated via orthology, IEA based on ENTPD2 (Hsa)
- ccnd1 (cyclin D1): marker via orthology, IEA based on CCND1 (Hsa) | implicated via orthology, IEA based on CCND1 (Hsa)
- cdk6 (cyclin-dependent kinase 6): implicated via orthology, IEA based on CDK6 (Hsa) | marker via orthology, IEA based on CDK6 (Hsa)
- wdr11 (WD repeat domain 11): implicated via orthology, IEA based on Y110A7A.9 (Cel)
- prkcz (protein kinase C zeta): implicated via orthology, IEA based on aPKC (Dme)
- il10 (interleukin 10): implicated via orthology, IEA based on IL10 (Hsa)
- dlk1 (delta-like 1 homolog): marker via orthology, IEA based on DLK1 (Hsa)
- tnc (tenascin C): marker via orthology, IEA based on Tnc (Rno)
- slc6a3 (solute carrier family 6 (neurotransmitter transporter), member 3): marker via orthology, IEA based on Slc6a3 (Rno)
- dcx (doublecortin): marker via orthology, IEA based on DCX (Hsa)
- hgf (hepatocyte growth factor): marker via orthology, IEA based on HGF (Hsa)
- ccn1 (cellular communication network factor 1): implicated via orthology, IEA based on CCN1 (Hsa)
- pten (phosphatase and tensin homolog): implicated via orthology, IEA based on PTEN (Hsa), Pten (Dme); IEA based on PTEN (Hsa)
- fgfr1 (fibroblast growth factor receptor 1): implicated via orthology, IEA based on htl (Dme)
- cntn2 (contactin 2): marker via orthology, IEA based on CNTN2 (Hsa)
- LOC100490385 (glutathione S-transferase P 1): implicated via orthology, IEA based on GSTP1 (Hsa)

Further genes annotated to more specific terms (140):
- lztr1 (leucine zipper like post translational regulator 1)
- scnn1a (sodium channel, non voltage gated 1 alpha subunit)
- bpi (bactericidal permeability increasing protein (provisional))
- gas7 (growth arrest specific 7)
- LOC116410964 (HEAT repeat-containing protein 1-like)
- h3-3b (H3.3 histone B)
- mre11 (MRE11 homolog, double strand break repair nuclease)
- ptch1 (patched 1)
- ctsh (cathepsin H)
- mgmt (O-6-methylguanine-DNA methyltransferase)
- bcl2 (B-cell CLL/lymphoma 2)
- phox2b (paired like homeobox 2B)
- lrrc32 (leucine rich repeat containing 32, gene 1)
- arid1a (AT-rich interaction domain 1A)
- vgll2 (vestigial like family member 2)
- eef2 (eukaryotic translation elongation factor 2, gene 1)
- ctnnb1 (catenin beta 1)
- cbx6 (chromobox 6)
- mmp7 (matrix metallopeptidase 7)
- vegfa (vascular endothelial growth factor A)
- hif1a (hypoxia inducible factor 1 subunit alpha)
- ddx3x (DEAD-box helicase 3 X-linked)
- llgl2 (LLGL2, scribble cell polarity complex component)
- llgl1 (LLGL1, scribble cell polarity complex component)
- pdgfra (platelet derived growth factor receptor alpha)
- stat5b (signal transducer and activator of transcription 5B)
- arc3 (amphibian RCA protein 3)
- bpi5 (bactericidal permeability increasing protein 5)
- arid1b (AT-rich interaction domain 1B)
- ntrk1 (neurotrophic receptor tyrosine kinase 1)
- rb1 (retinoblastoma 1)
- bag3 (BAG cochaperone 3)
- LOC116408899 (collagenase 3-like)
- alox5ap (arachidonate 5-lipoxygenase activating protein)
- LOC116408897 (collagenase 3-like)
- adgrl4 (adhesion G protein-coupled receptor L4)
- ptges3 (prostaglandin E synthase 3)
- il16 (interleukin 16)
- smo (smoothened, frizzled class receptor)
- ptn (pleiotrophin)
- LOC100490072
- cbx8 (chromobox 8)
- anxa1.3 (annexin A1 gene 3)
- tubb3 (tubulin beta 3 class III)
- actr3 (ARP3 actin-related protein 3 homolog)
- lin28b (lin-28 homolog B)
- alk (ALK receptor tyrosine kinase)
- gpr161 (G protein-coupled receptor 161)
- mmp1 (matrix metallopeptidase 1)
- kif1b (kinesin family member 1B)
- arrb2 (arrestin beta 2)
- mapk1 (mitogen-activated protein kinase 1)
- mdm2 (MDM2 proto-oncogene)
- nsd1 (nuclear receptor binding SET domain protein 1)
- nodal6 (nodal homolog 6)
- stat3.2 (signal transducer and activator of transcription 3, gene 2)
- nodal3.4 (nodal homolog 3, gene 4)
- tubb4a (tubulin beta 4A class IVa)
- pdpn (podoplanin)
- alkal1 (ALK and LTK ligand 1)
- nedd8 (neural precursor cell expressed, developmentally down-regulated 8)
- nodal (nodal growth differentiation factor)
- stat3 (signal transducer and activator of transcription 3 gene 1)
- gstt1 (glutathione S-transferase theta 1)
- fubp1 (far upstream element binding protein 1)
- gapdh (glyceraldehyde-3-phosphate dehydrogenase)
- pecam1 (platelet and endothelial cell adhesion molecule 1)
- tubb1 (tubulin beta 1 class VI)
- l1cam (L1 cell adhesion molecule)
- LOC116408605 (interstitial collagenase-like)
- nodal2 (nodal homolog 2)
- anxa1 (annexin A1 gene 1)
- eef2.2 (eukaryotic translation elongation factor 2, gene 2)
- vgll3 (vestigial like family member 3)
- nodal3.2 (nodal homolog 3, gene 2)
- enpp1 (ectonucleotide pyrophosphatase/phosphodiesterase 1)
- nodal5.4 (nodal homolog 5, gene 4)
- tubb4b (tubulin beta 4B class IVb)
- sncg (synuclein gamma)
- ptgs1 (prostaglandin-endoperoxide synthase 1)
- rtel1 (regulator of telomere elongation helicase 1)
- camk2g (calcium/calmodulin dependent protein kinase (CaM kinase) II gamma)
- sufu (SUFU negative regulator of hedgehog signaling)
- dok2 (docking protein 2)
- vegfb (vascular endothelial growth factor B)
- cadm2 (cell adhesion molecule 2)
- mtfp1 (mitochondrial fission process 1)
- pdgfrb (platelet-derived growth factor receptor, beta polypeptide)
- bax (BCL2-associated X protein)
- nodal5.5 (nodal homolog 5, gene 5)
- LOC116408033 (interferon omega-1-like)
- fas (Fas cell surface death receptor)
- kdm4c (lysine (K)-specific demethylase 4C)
- mmp9.2 (matrix metallopeptidase 9 gene 2)
- fxn (frataxin)
- bpil (bactericidal permeability increasing protein like)
- ptgs2 (prostaglandin-endoperoxide synthase 2)
- cpe (carboxypeptidase E)
- ptch2 (patched 2)
- elp1 (elongator acetyltransferase complex subunit 1)
- fadd (Fas associated via death domain)
- kdm4b (lysine (K)-specific demethylase 4B)
- cbx7 (chromobox 7)
- nkain2 (Sodium/potassium transporting ATPase interacting 2)
- becn1 (beclin 1, autophagy related)
- ltk (leukocyte receptor tyrosine kinase)
- nme2 (NME/NM23 nucleoside diphosphate kinase 2)
- LOC101731804 (collagenase 3-like)
- pik3r1 (phosphoinositide-3-kinase regulatory subunit 1)
- mtr (5-methyltetrahydrofolate-homocysteine methyltransferase)
- tubb6 (tubulin beta 6 class V)
- ezh2 (enhancer of zeste 2 polycomb repressive complex 2 subunit)
- tp73 (tumor protein p73)
- kcnc2 (potassium channel, voltage gated Shaw related subfamily C, member 2)
- serpinf1 (serpin peptidase inhibitor, clade F (alpha-2 antiplasmin, pigment epithelium derived factor), member 1)
- usp22 (ubiquitin specific peptidase 22)
- adgrb1 (adhesion G protein-coupled receptor B1)
- tubb2b (tubulin beta 2B class IIb)
- akt1 (AKT serine/threonine kinase 1)
- nodal1 (nodal homolog 1)
- foxa1 (forkhead box A1)
- tubb (tubulin beta class I)
- nodal5 (nodal homolog 5)
- snrpe (small nuclear ribonucleoprotein polypeptide E)
- mycn (MYCN proto-oncogene, bHLH transcription factor)
- faslg (Fas ligand)
- rpl35a (ribosomal protein L35a)
- ncam1 (neural cell adhesion molecule 1)
- map1lc3a (microtubule associated protein 1 light chain 3 alpha)
- alkal2 (ALK and LTK ligand 2)
- apc (adenomatous polyposis coli)
- dmbt1l (deleted in malignant brain tumors 1 protein like)
- tsc2 (TSC complex subunit 2)
- fabp3 (fatty acid binding protein 3)
- ptprb (protein tyrosine phosphatase, receptor type B)
- rpl5 (ribosomal protein L5)
- cpeb1 (cytoplasmic polyadenylation element binding protein 1)
- casp3.2 (caspase 3, gene 2)
- nfkbia (NFKB inhibitor alpha)
- kdm1b (lysine (K)-specific demethylase 1B)

Identifier: DOID:3070
Synonyms: glial cell tumor; glial cell tumors; glioma; gliomas; malignant glioma; malignant gliomas
Parent terms: is a cell type cancer; is a spinal disease; is a brain cancer; is a bone cancer
Child terms with annotated genes: brain glioma (25); diffuse midline glioma, H3 K27-altered (3); dysembryoplastic neuroepithelial tumor (1); malignant astrocytoma (163); oligodendroglioma (4); brain stem glioma (1); mixed glioma (1)
